Heroin Smoking
Homo sapiens, DisGeNET, curated associations

UMLS: C4505390
Class: Mental or Behavioral Dysfunction

Associated genes (9):
- BDNF (brain derived neurotrophic factor): score 0.30; CTD; 1 papers
- DRD2 (dopamine receptor D2): score 0.30; CTD; 1 papers
- GABRA2 (gamma-aminobutyric acid type A receptor subunit alpha2): score 0.30; CTD; 1 papers
- LEP (leptin): score 0.30; CTD; 1 papers
- NGF (nerve growth factor): score 0.30; CTD; 1 papers
- OPRM1 (opioid receptor mu 1): score 0.30; CTD; 1 papers
- POMC (proopiomelanocortin): score 0.30; CTD; 1 papers
- ADIPOQ (adiponectin, C1Q and collagen domain containing): score 0.30; CTD; 1 papers
- RETN (resistin): score 0.30; CTD; 1 papers
